Gene list: GOCC_CONE_PHOTORECEPTOR_DISC_MEMBRANE
Species: Homo sapiens
Database: MSigDB 2026.2.Hs, GO cellular component
Description: cone photoreceptor disc membrane
Exact source: GO:0120201

Members (13):
PDE6H, PDE6C, OPN1MW3, RGS9, CNGA3, GNB5, GNAT2, OPN1MW, OPN1LW, OPN1SW, OPN1MW2, CNGB3, RGS9BP
